# cell surface

Organism: Candidozyma auris
Source: Gene Ontology annotations
Aspect: cellular component
Evidence codes: IDA direct assay; IEA electronic annotation

The external part of the cell wall and/or plasma membrane.

Genes annotated directly (2):
- B9J08_002109: located in, IEA
- SCF1: located in, IDA PMID:37769084

Identifier: GO:0009986
Synonyms: cell associated; cell bound
Parent terms: is a cellular anatomical structure
